# body region

Organism: Caenorhabditis elegans
Source: WormBase anatomy annotations
Further genes annotated only to more specific terms: 16776

region of the body by which tissues, cells or cell parts are classified

Genes expressed here (2):
- vps-2 (Charged multivesicular body protein 2a): partial, WBPaper00006525 | uncertain, WBPaper00038444
- ptl-1 (Microtubule-associated protein): partial, WBPaper00006525 | uncertain, WBPaper00038444

Genes expressed here: partial, WBPaper00006525 (78):
- abce-1 (ABC transporter, class E)
- abch-1 (ABC transporter domain-containing protein)
- acl-2 (1-acylglycerol-3-phosphate O-acyltransferase;Putative 1-acyl-sn-glycerol-3-phosphate acyltransferase acl-2)
- ant-1.4 (ADP/ATP translocase)
- atp-2 (ATP synthase subunit beta, mitochondrial)
- bec-1 (Beclin homolog)
- C38H2.2 (Glycoprotein-N-acetylgalactosamine 3-beta-galactosyltransferase 1)
- cct-7 (T-complex protein 1 subunit eta)
- cdgs-1 (Phosphatidate cytidylyltransferase)
- ceh-48 (One cut domain family member)
- clh-6 (Chloride channel protein)
- copd-1 (putative coatomer subunit delta)
- cox-17 (Cytochrome c oxidase copper chaperone)
- ctsa-1.1 (Serine carboxypeptidase ctsa-1.1)
- dnc-2 (putative dynactin subunit 2)
- egli-1 (Transmembrane protein 41 homolog)
- ets-4 (Transcription factor ets-4)
- F10E7.5 (Ribosome assembly factor mrt4)
- F26A1.8 (Membrane transporter protein)
- gid-8 (CTLH domain-containing protein)
- gpa-10 (Guanine nucleotide-binding protein alpha-10 subunit)
- grl-2 (Ground-like domain-containing protein)
- his-64 (Histone H4)
- hlh-30 (Helix-loop-helix protein 30)
- hlh-8 (Twist-related protein)
- idhb-1 (putative isocitrate dehydrogenase)
- inx-9 (Innexin)
- ldp-1 (Lipid droplet localized protein)
- let-756 (Protein let-756)
- lin-22 (Helix-loop-helix protein lin-22)
- lin-28 (Protein lin-28)
- mboa-6 (Lysophospholipid acyltransferase 5)
- mcm-2 (DNA replication licensing factor MCM2)
- mcm-7 (DNA replication licensing factor MCM7)
- mct-6 (Major facilitator superfamily (MFS) profile domain-containing protein)
- mdt-15 (Mediator of RNA polymerase II transcription subunit 15)
- mig-6 (Papilin)
- mtss-1 (Single-stranded DNA-binding protein, mitochondrial)
- nath-10 (RNA cytidine acetyltransferase)
- nhr-112 (Nuclear receptor domain-containing protein)
- nuo-3 (NADH dehydrogenase)
- octr-1 (G-protein coupled receptors family 1 profile domain-containing protein)
- oga-1 (protein O-GlcNAcase)
- pdfr-1 (Calcitonin receptor-like protein 1)
- pqbp-1.1 (WW domain-containing protein)
- prx-11 (Peroxisomal biogenesis factor 11)
- ptr-19 (SSD domain-containing protein)
- R13H7.2 (G-protein coupled receptors family 1 profile domain-containing protein)
- rap-2 (small monomeric GTPase)
- rege-1 (Endoribonuclease rege-1)
- rnr-1 (Ribonucleoside-diphosphate reductase large subunit)
- sad-1 (Serine/threonine kinase SAD-1)
- sahd-1 (Deoxynucleoside triphosphate triphosphohydrolase sahd-1)
- sams-5 (putative S-adenosylmethionine synthase 5)
- sdhb-1 (Succinate dehydrogenase)
- sftb-2 (PSP proline-rich domain-containing protein)
- sir-2.2 (NAD-dependent protein deacylase sir-2.2)
- smc-4 (Structural maintenance of chromosomes protein 4)
- snr-1 (Small nuclear ribonucleoprotein Sm D3)
- srd-15 (G-protein coupled receptors family 1 profile domain-containing protein)
- stdh-1 (Putative steroid dehydrogenase 1)
- sti-1 (Stress-induced-phosphoprotein 1)
- syf-1 (Pre-mRNA-splicing factor SYF1)
- T09F3.2 (uncharacterized protein)
- twk-6 (Potassium channel domain-containing protein)
- ubql-1 (Ubiquilin)
- unc-122 (Olfactomedin-like domain-containing protein)
- unc-57 (Endophilin-A homolog)
- unc-73 (CRAL-TRIO domain-containing protein;DH domain-containing protein;Rho guanine nucleotide exchange factor 26;Triple functional domain protein)
- vps-37 (VPS37 C-terminal domain-containing protein)
- wdr-23 (DDB1- and CUL4-associated factor 11 homolog)
- xbx-6 (Protein lifeguard 1-like)
- Y32H12A.8 (WDR59/RTC1-like RING zinc finger domain-containing protein)
- Y47G6A.7 (Sugar phosphate transporter domain-containing protein)
- Y53C12B.1 (U3 small nucleolar RNA-associated protein 13 C-terminal domain-containing protein)
- Y82E9BR.14 (Glycolipid transfer protein domain-containing protein)
- ZC317.1 (pseudo)
- zipt-17 (Zrt (ZRT), Irt- (IRT-) like Protein Transporter)

Identifier: WBbt:0005738
Parent terms: is a Anatomy
Child terms with annotated genes: head (10578); midbody (1486); tail (5539); body wall (482); digestive tract (11480); reproductive tract (4683); pseudocoelom (10); anal region (42); gonadal primordium (3085); nose (1)
